Infectious Colitis
Homo sapiens, Harmonizome dataset DisGeNET Gene-Disease Associations

Link: https://www.disgenet.org/browser/0/1/0/C0277524
Set type: disease
Association: gene-disease associations curated from genetic association studies
Measurement: genetic association by data aggregation from genome-wide association and other genetic association studies

Genes (20):
CXCR6 CXCL8 IL18BP ARSA PPARG ABCG2 BDNF SLC9A8 SST PBRM1 MUC2 IL18 CCL2 HSPA5 F2R CRP HSPA4 LCN2 CXCR3 IGF1
